TFAP4 (transcription factor AP-4)
Homo sapiens, ChEA3 tissue library, brain

Content: genes co-expressed with the factor in samples of this tissue

Co-expressed genes (300):
RP11-248E9.1, RP1-197J16.1, OR7A18P, CFTRP2, RP11-222O23.1, RP11-507F16.1, CNOT4P1, RP1-20N18.10, RP11-321E2.12, RP11-467M13.3, DUX4L21, RP11-244C20.2, MS4A13, CHCHD2P4, OR5BD1P, RP11-56L13.4, RP11-323I14__A.1, RPS29P24, RBMY2GP, RP11-80N2.2, RP11-1072C15.7, IGHVIII-44, AC010468.3, PRAMEF30P, AC010086.1,
RPL36P20, RP11-556I14.3, RP11-435O11.5, KRTAP25-1, RP11-325M4.2, OFD1P9Y, CDY19P, REXO1L6P, LL0XNC01-105G4.3, USP9YP32, USP9YP7, KIR2DS5, OR4K13, OR7G2, RP11-435I3.1, PPP1R26P5, OR5AP1P, DEFB106A, RP11-95P2.4, IGHVII-74-1, GSTA12P, DEFB127, XGY1, RP11-373D7.1, RP11-567B20.1,
KRTAP9-7, RP11-767C6.1, RP11-143N13.4, DEFT1P, RP11-496I2.7, RP11-485B17.5, KIR2DL2, SLC2AXP1, RP11-864G5.8, OR8L1P, RNF138P2, USP9YP12, CYP2A7P1, SEPTIN14P1, GSTA6P, OR8U3, ART2BP, RP11-558F24.2, AC004062.2, GS1-466O4.5, OR5H1, DEFB105B, CTD-2267G17.2, DEFB105A, RP11-468N14.4,
TRBV5-2, RP11-314A15.3, RP11-344A7.1, RPS27AP14, OR9Q2, EFL1P2, RP11-609L23.3, RP11-696N14.3, CHCHD2P1, CRIPTOP1, RP3-358H7.1, CTD-2526L21.2, OR6K4P, RP5-905H7.4, OR4A43P, ZNF736P2Y, RP11-359P18.2, IGHVIII-5-2, RP11-284L19.1, IGHVIII-76-1, RP11-697E23.1, GEMIN2P1, YPEL5P1, RP4-552O12.1, IGLVVI-25-1,
USP9YP33, RP11-536P16.8, PUDPP3, RARRES2P5, REXO1L4P, IGKV1OR2-3, POM121L12, OR2A15P, RP1-43O17.2, OR7G15P, AL591704.9, RP11-638D14.1, IGHV3OR16-15, AC151960.1, RP11-88L20.1, RP1-127L4.10, CH17-223I5.10, SLC20A1P3, TRAJ56, AC006070.12, CYCTP, RP11-167H9.1, KRTAP9-10P, RP11-774G5.1, RARRES2P7,
GRAMD4P1, RP11-583F24.3, AF003529.2, OR4A50P, RP11-341G2.3, RP11-536C10.2, RP11-471G13.5, RP11-467N20.6, AC010141.6, NDUFB4P7, AC006335.10, TSPY12P, OR10AK1P, OR4R2P, COX6B1P7, CDCA4P3, TSPY25P, SSX11P, AC007967.2, GS1-466O4.3, RP1-249C1.1, RP4-775C13.2, RP11-715F10.6, OR1M4P, LL22NC03-102D1.16,
CLUHP11, CTD-2054H24.1, IGHVII-53-1, MTCYBP8, RP11-31A23.1, RP11-539D10.1, RP11-5P18.11, RP11-813B8.2, SPRR2C, MTCYBP9, OR4K17, KRTAP10-12, AC007322.7, RP11-1O2.2, AP000403.3, RP11-100N3.2, CH17-60O17.4, RP11-73B8.3, AC092601.1, RP5-1021I20.7, IGHVII-49-1, RP1-321E8.4, PTP4A1P5, CHEK2P3, DNAJC19P3,
TRIM60P5Y, ZYXP1, MRPS17P5, RP11-483E23.5, CYCSP30, IGHV3-50, RP13-146A14.1, DAZ3, RAET1M, RP11-586K12.5, ELOCP24, KRTAP9-11P, RP11-413N13.1, RP11-432M8.7, DEFB128, RPL12P46, RPL39P28, RP11-340I6.11, RP11-776A13.2, AC127391.3, RP1-20N18.4, RP4-775C13.3, AC003958.6, RP11-388E23.4, RP11-448N11.3,
FABP5P13, RAB9AP1, RAB9AP3, IGHVIII-11-1, RP11-1396O13.14, RP11-646E18.3, RP11-344G13.2, RP11-157B13.1, RP11-157B13.14, RP11-163I18.2, TRBV16, RP6-166C19.22, IGKV2D-36, RP11-703P11.1, MTND1P7, RPL37P21, RP11-359P18.6, OR5BN1P, RP11-338N12.1, RP11-73B2.3, RP11-736K12.1, IGHV3-37, B4GALNT2P1, AC010086.5, LA16C-60G3.5,
XXBAC-BPG299F13.15, RP11-564H18.1, CTD-3216D2.4, IGKV1D-32, LL22NC03-23C6.15, OR6C65, RP3-378P9.1, PHKG1P4, RP11-417P24.1, H2ACP1, MTND3P24, IGHVIII-67-3, IGLV3-24, RP11-429G17.2, RP11-32B5.4, RP11-776A13.4, HPRT1P3, TUBBP11, REXO1L5P, CTD-3051L14.14, RP11-548K12.11, RP11-160K17.1, TSPY22P, PNPLA4P1, IGHVII-65-1,
RP13-60P5.2, OR8I4P, RP11-373F14.2, MTND4LP12, DUX4L31, RP11-32D4.1, CTC-360J11.6, USP9YP18, CST2P1, AC078974.2, IGKV2-18, PPBPP1, RP11-56L13.6, RP5-1004I9.2, RP11-434J24.3, RP11-752P2.1, IGHEP1, CTD-3073N11.7, RFPL4AP7, RP11-27G13.5, CDY11P, IGHD3OR15-3A, IGHD3OR15-3B, RP11-626K17.2, TRBJ1-4,
RCC2P2, RP11-80F22.16, RP11-432M8.4, IGKV3-31, IGHJ2P, BRK1P2, MTND4LP31, RP5-964H19.4, ELOCP10, ELOCP34, AC009121.1, IGLJ4, IGHVIII-26-1, OR6N2, HSFY7P, HSFY8P, LCE3B, RP11-632K21.6, IGKV1OR2-11, IGKV1OR2-9, IGKV7-3, AF196972.10, RP5-837O21.8, RP11-118E9.1, RP11-19P22.3
